# monoatomic ion transmembrane transport

Organism: Macaca mulatta
Source: Gene Ontology annotations
Aspect: biological process
Further genes annotated only to more specific terms: 548
Evidence codes: IBA biological aspect of ancestor; IEA electronic annotation

A process in which a monoatomic ion is transported across a membrane. Monatomic ions (also called simple ions) are ions consisting of exactly one atom.

Genes annotated directly: involved in, IEA (136):
- P2RX4 (purinergic receptor P2X 4)
- PIEZO2 (piezo type mechanosensitive ion channel component 2)
- GABRB1 (gamma-aminobutyric acid type A receptor subunit beta1)
- CNGA4 (cyclic nucleotide gated channel subunit alpha 4)
- WBP1L (WW domain binding protein 1 like)
- KCNA2 (potassium voltage-gated channel subfamily A member 2)
- KCNG1 (potassium voltage-gated channel modifier subfamily G member 1)
- GLRA4 (glycine receptor alpha 4)
- GABRQ (gamma-aminobutyric acid type A receptor subunit theta)
- KCNF1 (potassium voltage-gated channel modifier subfamily F member 1)
- KCNH2 (potassium voltage-gated channel subfamily H member 2)
- ATP1A1 (ATPase Na+/K+ transporting subunit alpha 1)
- KCNQ3 (potassium voltage-gated channel subfamily Q member 3)
- TMC1 (transmembrane channel like 1)
- CACNA1G (calcium voltage-gated channel subunit alpha1 G)
- TMC7 (transmembrane channel like 7)
- GABRR3 (gamma-aminobutyric acid type A receptor subunit rho3)
- KCNB1 (potassium voltage-gated channel subfamily B member 1)
- GRIK1 (glutamate ionotropic receptor kainate type subunit 1)
- SLC5A6 (solute carrier family 5 member 6)
- ATP12A (ATPase H+/K+ transporting non-gastric alpha2 subunit)
- ASIC3 (acid sensing ion channel subunit 3)
- CACNA1F (calcium voltage-gated channel subunit alpha1 F)
- KCNV1 (potassium voltage-gated channel modifier subfamily V member 1)
- HCN1 (hyperpolarization activated cyclic nucleotide gated potassium channel 1)
- SFXN4 (sideroflexin 4)
- GRIK3 (glutamate ionotropic receptor kainate type subunit 3)
- GABRD (gamma-aminobutyric acid type A receptor subunit delta)
- KCNC2 (potassium voltage-gated channel subfamily C member 2)
- ATP4A (ATPase H+/K+ transporting subunit alpha)
- KCNC3 (potassium voltage-gated channel subfamily C member 3)
- TRPM8 (transient receptor potential cation channel subfamily M member 8)
- KCND3 (potassium voltage-gated channel subfamily D member 3)
- P2RX6 (purinergic receptor P2X 6)
- KCNS3 (potassium voltage-gated channel modifier subfamily S member 3)
- TMEM266 (transmembrane protein 266)
- KCNS2 (potassium voltage-gated channel modifier subfamily S member 2)
- GRIA2 (glutamate ionotropic receptor AMPA type subunit 2)
- LOC107000847 (V-type proton ATPase subunit F)
- GRIK5 (glutamate ionotropic receptor kainate type subunit 5)
- SFXN3 (sideroflexin 3)
- TMC2 (transmembrane channel like 2)
- ATP2B1 (ATPase plasma membrane Ca2+ transporting 1)
- TMC4 (transmembrane channel like 4)
- KCNB2 (potassium voltage-gated channel subfamily B member 2)
- KCNC1 (potassium voltage-gated channel subfamily C member 1)
- CATSPER4 (cation channel sperm associated 4)
- GLRA3 (glycine receptor alpha 3)
- SFXN2 (sideroflexin 2)
- GRIN3A (glutamate ionotropic receptor NMDA type subunit 3A)
- SFXN1 (sideroflexin 1)
- GRIA4 (glutamate ionotropic receptor AMPA type subunit 4)
- TMC8 (transmembrane channel like 8)
- TRPV3 (transient receptor potential cation channel subfamily V member 3)
- GRIN3B (glutamate ionotropic receptor NMDA type subunit 3B)
- CATSPER2 (cation channel sperm associated 2)
- KCNA3 (potassium voltage-gated channel subfamily A member 3)
- KCNMA1 (potassium calcium-activated channel subfamily M alpha 1)
- KCNQ5 (potassium voltage-gated channel subfamily Q member 5)
- SCN2A (sodium voltage-gated channel alpha subunit 2)
- RYR2 (ryanodine receptor 2)
- ATP1A3 (ATPase Na+/K+ transporting subunit alpha 3)
- GABRB2 (gamma-aminobutyric acid type A receptor subunit beta2)
- TPCN1 (two pore segment channel 1)
- PIEZO1 (piezo type mechanosensitive ion channel component 1)
- SFXN5 (sideroflexin 5)
- GABRR2 (gamma-aminobutyric acid type A receptor subunit rho2)
- TMC6 (transmembrane channel like 6)
- KCNK3 (potassium two pore domain channel subfamily K member 3)
- GABRA1 (gamma-aminobutyric acid type A receptor subunit alpha1)
- KCNA1 (potassium voltage-gated channel subfamily A member 1)
- GABRE (gamma-aminobutyric acid type A receptor subunit epsilon)
- GABRA4 (gamma-aminobutyric acid type A receptor subunit alpha4)
- TRPV1 (transient receptor potential cation channel subfamily V member 1)
- KCNH7 (potassium voltage-gated channel subfamily H member 7)
- GABRA6 (gamma-aminobutyric acid type A receptor subunit alpha6)
- ASIC2 (acid sensing ion channel subunit 2)
- KCNH3 (potassium voltage-gated channel subfamily H member 3)
- CACNA1H (calcium voltage-gated channel subunit alpha1 H)
- KCNC4 (potassium voltage-gated channel subfamily C member 4)
- TRPM6 (transient receptor potential cation channel subfamily M member 6)
- GJA1 (gap junction protein alpha 1)
- GRIA1 (glutamate ionotropic receptor AMPA type subunit 1)
- GLRA1 (glycine receptor alpha 1)
- CACNA1C (calcium voltage-gated channel subunit alpha1 C)
- CNGA3 (cyclic nucleotide gated channel subunit alpha 3)
- GRIN2C (glutamate ionotropic receptor NMDA type subunit 2C)
- KCNS1 (potassium voltage-gated channel modifier subfamily S member 1)
- GRIK2 (glutamate ionotropic receptor kainate type subunit 2)
- TRPM4 (transient receptor potential cation channel subfamily M member 4)
- GLRA2 (glycine receptor alpha 2)
- GABRP (gamma-aminobutyric acid type A receptor subunit pi)
- KCNQ2 (potassium voltage-gated channel subfamily Q member 2)
- CATSPER1 (cation channel sperm associated 1)
- GRIA3 (glutamate ionotropic receptor AMPA type subunit 3)
- TMC5 (transmembrane channel like 5)
- CACNA1D (calcium voltage-gated channel subunit alpha1 D)
- GABRB3 (gamma-aminobutyric acid type A receptor subunit beta3)
- TMEM37 (transmembrane protein 37)
- KCNG3 (potassium voltage-gated channel modifier subfamily G member 3)
- KCNH8 (potassium voltage-gated channel subfamily H member 8)
- SCN9A (sodium voltage-gated channel alpha subunit 9)
- CACNA1B (calcium voltage-gated channel subunit alpha1 B)
- KCNA4 (potassium voltage-gated channel subfamily A member 4)
- TRPV4 (transient receptor potential cation channel subfamily V member 4)
- KCNQ4 (potassium voltage-gated channel subfamily Q member 4)
- KCNH6 (potassium voltage-gated channel subfamily H member 6)
- GABRR1 (gamma-aminobutyric acid type A receptor subunit rho1)
- SCN3A (sodium voltage-gated channel alpha subunit 3)
- KCND2 (potassium voltage-gated channel subfamily D member 2)
- KCNH1 (potassium voltage-gated channel subfamily H member 1)
- GABRG2 (gamma-aminobutyric acid type A receptor subunit gamma2)
- SCNN1D (sodium channel epithelial 1 subunit delta)
- GABRA5 (gamma-aminobutyric acid type A receptor subunit alpha5)
- ANXA6 (annexin A6)
- GRID2 (glutamate ionotropic receptor delta type subunit 2)
- SCN8A (sodium voltage-gated channel alpha subunit 8)
- GABRA2 (gamma-aminobutyric acid type A receptor subunit alpha2)
- GRID1 (glutamate ionotropic receptor delta type subunit 1)
- ATP6V1F (ATPase H+ transporting V1 subunit F)
- TMC3 (transmembrane channel like 3)
- TPCN2 (two pore segment channel 2)
- GRIK4 (glutamate ionotropic receptor kainate type subunit 4)
- GABRG3 (gamma-aminobutyric acid type A receptor subunit gamma3)
- CATSPER3 (cation channel sperm associated 3)
- GLRB (glycine receptor beta)
- SCNN1B (sodium channel epithelial 1 subunit beta)
- GABRA3 (gamma-aminobutyric acid type A receptor subunit alpha3)
- GRIN2B (glutamate ionotropic receptor NMDA type subunit 2B)
- RYR3 (ryanodine receptor 3)
- GABRG1 (gamma-aminobutyric acid type A receptor subunit gamma1)
- KCND1 (potassium voltage-gated channel subfamily D member 1)
- CACNA1I (calcium voltage-gated channel subunit alpha1 I)
- NALCN (sodium leak channel, non-selective)
- SCN4A (sodium voltage-gated channel alpha subunit 4)
- ITPR1 (inositol 1,4,5-trisphosphate receptor type 1)

Genes annotated directly: involved in, IBA; IEA (19):
CHRNG CHRNB1 ZACN CHRNA9 CHRNA5 CHRNA2 HTR3B HTR3C CHRNA10 LOC719678 CHRNB4 HTR3E CHRNA4 CHRNE CHRNA3 CHRNA6 A0A1D5QXE5 CHRNB3 CHRND

Genes annotated directly: involved in, IEA; IBA (4):
CHRNB2, CHRNA7, HTR3A, CHRNA1

Identifier: GO:0034220
Synonyms: ion membrane transport; transmembrane ion transport
Parent terms: is a monoatomic ion transport; is a transmembrane transport
Child terms with annotated genes: establishment or maintenance of transmembrane electrochemical gradient (7); monoatomic cation transmembrane transport (568); monoatomic anion transmembrane transport (114)
